craniofacial suture morphogenesis
Bos taurus, Gene Ontology annotations

The process in which any suture between cranial and/or facial bones is generated and organized.

Identifier: GO:0097094
Parent terms: is a anatomical structure morphogenesis; part of bone morphogenesis; part of cranial skeletal system development
Child terms with annotated genes: cranial suture morphogenesis (1)
Aspect: biological process
Evidence codes: IEA electronic annotation

Genes annotated directly: involved in, IEA (5):
NEUROG1 RAB23 FREM1 MEGF8 TIFAB

Further genes annotated to more specific terms (1):
TWIST1
